ARSI (Homo sapiens): relations recorded in curated interaction databases

ARSI interacts with AHCYL2 (IntAct/BioGRID) [PMID 28514442, 33961781]; FBXO21 (BioGRID) [PMID 33961781]; HSPA5 (IntAct/BioGRID) [PMID 28514442, 33961781]; KRT40 (IntAct/BioGRID) [PMID 25416956]; NOL11 (IntAct/BioGRID) [PMID 28514442, 33961781].